Miniopterus schreibersii: curated Gene Ontology annotations
Source: UniProt-GOA
Evidence codes: ISS sequence or structural similarity

cytosol (cellular component, GO:0005829)
- CYCS (Cytochrome c): located in, ISS
